histone-arginine N-methyltransferase activity (GO:0008469)
Drosophila melanogaster, FlyEnrichr library GO Molecular Function 2018

Set type: genes annotated to a Gene Ontology molecular function

Genes (10):
Art1, Art2, Art3, Art4, Art6, Art7, Art8, Art9, CG32152, csul
